# LINC01580

Organism: Homo sapiens
Source: Enrichr library lncHUB lncRNA Co-Expression
Set type: genes whose expression correlates most with the named gene across public RNA-seq samples
Resource: https://amp.pharm.mssm.edu/lnchub/

Genes (100):
- AP1S2 (adaptor related protein complex 1 subunit sigma 2)
- ARHGEF11 (Rho guanine nucleotide exchange factor 11)
- BAG6 (BAG cochaperone 6)
- COX7B2 (cytochrome c oxidase subunit 7B2)
- CSAG1 (chondrosarcoma associated gene 1)
- CSAG2 (CSAG family member 2)
- CSAG3 (CSAG family member 3)
- CT45A1 (cancer/testis antigen family 45 member A1)
- CT45A3 (cancer/testis antigen family 45 member A3)
- CT45A5 (cancer/testis antigen family 45 member A5)
- CT45A6 (cancer/testis antigen family 45 member A6)
- CT45A7 (cancer/testis antigen family 45 member A7)
- CT55 (cancer/testis antigen 55)
- CTAG1A (cancer/testis antigen 1A)
- CTAG1B (cancer/testis antigen 1B)
- CTAG2 (cancer/testis antigen 2)
- DCAF8L2 (DDB1 and CUL4 associated factor 8 like 2)
- DHX33 (DEAH-box helicase 33)
- DPH2 (diphthamide biosynthesis 2)
- ETV5 (ETS variant transcription factor 5)
- EZHIP (EZH inhibitory protein)
- FAM222B (family with sequence similarity 222 member B)
- FOXD3 (forkhead box D3)
- GABRA3 (gamma-aminobutyric acid type A receptor subunit alpha3)
- GAGE1 (G antigen 1)
- GAGE10 (G antigen 10)
- GAGE12B (G antigen 12B)
- GAGE12C (G antigen 12C)
- GAGE12D (G antigen 12D)
- GAGE12E (G antigen 12E)
- GAGE12F (G antigen 12F)
- GAGE12G (G antigen 12G)
- GAGE12H (G antigen 12H)
- GAGE12J (G antigen 12J)
- GAGE13 (G antigen 13)
- GAGE2A (G antigen 2A)
- GAGE2E (G antigen 2E)
- GTSF1 (gametocyte specific factor 1)
- HMCN1 (hemicentin 1)
- IFI16 (interferon gamma inducible protein 16)
- IGSF11 (immunoglobulin superfamily member 11)
- KLF14 (KLF transcription factor 14)
- LZTS1 (leucine zipper tumor suppressor 1)
- MAGEA1 (MAGE family member A1)
- MAGEA10 (MAGE family member A10)
- MAGEA11 (MAGE family member A11)
- MAGEA12 (MAGE family member A12)
- MAGEA2 (MAGE family member A2)
- MAGEA2B (MAGE family member A2B)
- MAGEA3 (MAGE family member A3)
- MAGEA4 (MAGE family member A4)
- MAGEA6 (MAGE family member A6)
- MAGEB1 (MAGE family member B1)
- MAGEB2 (MAGE family member B2)
- MAGEC1 (MAGE family member C1)
- MAGEC2 (MAGE family member C2)
- MIA (MIA SH3 domain containing)
- MIA-RAB4B (MIA-RAB4B readthrough (NMD candidate))
- NAA11 (N-alpha-acetyltransferase 11, NatA catalytic subunit)
- OR8A1 (olfactory receptor family 8 subfamily A member 1)
- OR8G5 (olfactory receptor family 8 subfamily G member 5)
- PAGE2 (PAGE family member 2)
- PAGE5 (PAGE family member 5)
- PDCL2 (phosducin like 2)
- PIR (pirin)
- PLOD3 (procollagen-lysine,2-oxoglutarate 5-dioxygenase 3)
- PPP4R3C (protein phosphatase 4 regulatory subunit 3C)
- PRAME (PRAME nuclear receptor transcriptional regulator)
- RPAP1 (RNA polymerase II associated protein 1)
- RPUSD3 (RNA pseudouridine synthase D3)
- SAGE1 (sarcoma antigen 1)
- SDCBP (syndecan binding protein)
- SHC4 (SHC adaptor protein 4)
- SLC25A13 (solute carrier family 25 member 13)
- SNRPC (small nuclear ribonucleoprotein polypeptide C)
- SOX10 (SRY-box transcription factor 10)
- SRM (spermidine synthase)
- ST3GAL6 (ST3 beta-galactoside alpha-2,3-sialyltransferase 6)
- TBC1D7 (TBC1 domain family member 7)
- TGIF2LX (TGFB induced factor homeobox 2 like X-linked)
- TGIF2LY (TGFB induced factor homeobox 2 like Y-linked)
- TMEM201 (transmembrane protein 201)
- TP53TG3 (TP53 target 3)
- TP53TG3B (TP53 target 3B)
- TP53TG3C (TP53 target 3C)
- TP53TG3D (TP53 target 3D)
- TP53TG3E (TP53 target 3 family member E)
- TP53TG3F (TP53 target 3 family member F)
- TPTE (transmembrane phosphatase with tensin homology)
- TSPY9 (testis specific protein Y-linked 9)
- TTLL4 (tubulin tyrosine ligase like 4)
- TUBA3C (tubulin alpha 3c)
- TYR (tyrosinase)
- VARS1 (valyl-tRNA synthetase 1)
- WDCP (WD repeat and coiled coil containing)
- WDR46 (WD repeat domain 46)
- XAGE1A (X antigen family member 1A)
- ZNF280A (zinc finger protein 280A)
- ZNF595 (zinc finger protein 595)
- ZNF716 (zinc finger protein 716)
